Set: CD3D
Species: Homo sapiens
Database: Harmonizome dataset Pathway Commons Protein-Protein Interactions
Description: CD3d molecule, delta (CD3-TCR complex). The protein encoded by this gene is part of the T-cell receptor/CD3 complex (TCR/CD3 complex) and is involved in T-cell development and signal transduction. The encoded membrane protein represents the delta subunit of the CD3 complex, and along with four other CD3 subunits, binds either TCR alpha/beta or TCR gamma/delta to form the TCR/CD3 complex on the surface of T-cells. Defects in this gene are a cause of severe combined immunodeficiency autosomal recessive T-cell-negative/B-cell-positive/NK-cell-positive (SCIDBNK). Two transcript variants encoding different isoforms have been found for this gene. Other variants may also exist, but the full-length natures of their transcripts has yet to be defined. [provided by RefSeq, Feb 2009] (NCBI Entrez Gene Database, 915)
Link: http://www.ncbi.nlm.nih.gov/gene/915
Set type: interacting protein
Association: protein-protein associations from low-throughput or high-throughput protein-protein interaction data
Measurement: association by data aggregation

Genes (89):
- AMFR (autocrine motility factor receptor)
- AP2M1 (adaptor related protein complex 2 subunit mu 1)
- CALM1 (calmodulin 1)
- CAMK2A (calcium/calmodulin dependent protein kinase II alpha)
- CANX (calnexin)
- CBL (Cbl proto-oncogene)
- CD247 (CD247 molecule)
- CD274 (CD274 molecule)
- CD28 (CD28 molecule)
- CD3E (CD3 epsilon subunit of T-cell receptor complex)
- CD3G (CD3 gamma subunit of T-cell receptor complex)
- CD4 (CD4 molecule)
- CD80 (CD80 molecule)
- CD86 (CD86 molecule)
- CD8A (CD8 subunit alpha)
- CD8B (CD8 subunit beta)
- CSK (C-terminal Src kinase)
- CSNK1A1 (casein kinase 1 alpha 1)
- DBNL (drebrin like)
- DERL1 (derlin 1)
- ERLIN2 (ER lipid raft associated 2)
- FKBP1A (FKBP prolyl isomerase 1A)
- FYB1 (FYN binding protein 1)
- GNAI1 (G protein subunit alpha i1)
- GNAI2 (G protein subunit alpha i2)
- GNAI3 (G protein subunit alpha i3)
- GNAO1 (G protein subunit alpha o1)
- GNAZ (G protein subunit alpha z)
- GNB1 (G protein subunit beta 1)
- GNG2 (G protein subunit gamma 2)
- GRAP2 (GRB2 related adaptor protein 2)
- HERPUD1 (homocysteine inducible ER protein with ubiquitin like domain 1)
- HLA-DPA1 (major histocompatibility complex, class II, DP alpha 1)
- HLA-DPB1 (major histocompatibility complex, class II, DP beta 1)
- HLA-DQA1 (major histocompatibility complex, class II, DQ alpha 1)
- HLA-DQA2 (major histocompatibility complex, class II, DQ alpha 2)
- HLA-DQB1 (major histocompatibility complex, class II, DQ beta 1)
- HLA-DQB2 (major histocompatibility complex, class II, DQ beta 2)
- HLA-DRA (major histocompatibility complex, class II, DR alpha)
- HLA-DRB1 (major histocompatibility complex, class II, DR beta 1)
- HLA-DRB3 (major histocompatibility complex, class II, DR beta 3)
- HLA-DRB4 (major histocompatibility complex, class II, DR beta 4)
- HLA-DRB5 (major histocompatibility complex, class II, DR beta 5)
- IL2 (interleukin 2)
- IL2RA (interleukin 2 receptor subunit alpha)
- IL2RB (interleukin 2 receptor subunit beta)
- IL2RG (interleukin 2 receptor subunit gamma)
- ITK (IL2 inducible T cell kinase)
- JUN (Jun proto-oncogene, AP-1 transcription factor subunit)
- KCNA3 (potassium voltage-gated channel subfamily A member 3)
- LAT (linker for activation of T cells)
- LCK (LCK proto-oncogene, Src family tyrosine kinase)
- LCP2 (lymphocyte cytosolic protein 2)
- MAP4K1 (mitogen-activated protein kinase kinase kinase kinase 1)
- MAPK1 (mitogen-activated protein kinase 1)
- MAPK3 (mitogen-activated protein kinase 3)
- NFATC2 (nuclear factor of activated T cells 2)
- NFATC3 (nuclear factor of activated T cells 3)
- NOS3 (nitric oxide synthase 3)
- NR3C1 (nuclear receptor subfamily 3 group C member 1)
- PAG1 (phosphoprotein membrane anchor with glycosphingolipid microdomains 1)
- PDCD1 (programmed cell death 1)
- PDCD1LG2 (programmed cell death 1 ligand 2)
- PDIA2 (protein disulfide isomerase family A member 2)
- PLCG1 (phospholipase C gamma 1)
- PPP3CB (protein phosphatase 3 catalytic subunit beta)
- PRKCA (protein kinase C alpha)
- PRKCB (protein kinase C beta)
- PRKCD (protein kinase C delta)
- PRKCG (protein kinase C gamma)
- PRKCQ (protein kinase C theta)
- PTK2 (protein tyrosine kinase 2)
- PTK2B (protein tyrosine kinase 2 beta)
- PTPN11 (protein tyrosine phosphatase non-receptor type 11)
- PTPN6 (protein tyrosine phosphatase non-receptor type 6)
- PTPRC (protein tyrosine phosphatase receptor type C)
- RASGRP2 (RAS guanyl releasing protein 2)
- RGS1 (regulator of G protein signaling 1)
- SHC1 (SHC adaptor protein 1)
- SPHK1 (sphingosine kinase 1)
- TRA (T cell receptor alpha locus)
- TRAC (T cell receptor alpha constant)
- TRB (T cell receptor beta locus)
- TRBC1 (T cell receptor beta constant 1)
- TRBV12-3 (T cell receptor beta variable 12-3)
- UBC (ubiquitin C)
- VAV1 (vav guanine nucleotide exchange factor 1)
- VCP (valosin containing protein)
- ZAP70 (zeta chain of T cell receptor associated protein kinase 70)
